Organism: Homo sapiens
Source: Harmonizome dataset ENCODE Histone Modification Site Profiles (part 1 of 2)
Set type: histone modification site profile
Association: gene-histone modification site profile associations by modification of histone near gene in cell line
Measurement: histone DNA-binding by ChIP-seq

Genes (3060):
COG3, TICAM1, CSKMT, TMED4, SNORA3A, NHSL1-AS1, HPRT1, SNAPC4, SUPT4H1, ENOSF1, OSBPL3, DCAF16, SNRPE, SPECC1L, PCSK9, P4HB, CENPB, VPS4A, MIRLET7F1, REPIN1, LOC646862, NOC3L, UNC119B, TRH, MIR4781,
PTH2, ZNF526, AASS, ZNF200, BAP1, CHMP5, ZFYVE26, ACYP1, HSPE1, RPL19, UQCR10, RNF26, SLC26A11, FAH, HOXD10, ANAPC2, IER5L, MYPOP, C15orf40, IFITM3, PDK1, TAS2R3, MIR3677, BCL3, ACTL6A,
ASTL, RPS20, CSPP1, ZNF862, SUN1, SNORD48, MIR760, TBC1D25, SHOX2, PCNP, SNORD11, EDNRA, C2CD2L, SMC1A, SNORD58C, COQ2, MCM4, EPB41L2, HRH3, MIR1304, LY6E, MAF1, MYL12B, PCSK1, EXOSC4,
CAAP1, PLRG1, RALB, INTS15, ZNF639, TBC1D3, SLC10A3, REEP2, RADIL, JPT1, B4GALT4, DESI1, LMF2, ELP5, HCN2, MRPS34, HK3, LURAP1L, FKBP1AP1, BCR, WHAMM, SUPV3L1, SNORD16, EP400P1, MSH2,
POLD2, RPN2, NOTCH3, H2BC21, PSMB3, EID2B, KIF3B, SNORD81, GALNT15, SNORA31, DCBLD1, BORCS8-MEF2B, DPP8, PCYT1A, HOXA1, MIR548K, MIR3663, ACVR2B, MIR141, LOC730101, TIAM1, ZNHIT1, PDIA3, DDAH2, MIR4285,
EEF1B2, VASH1, MAP1S, AHI1, REX1BD, RELCH, GTF2F1, GALNS, SLC25A11, CARNS1, MCRIP1, STBD1, CDK4, SNORD111B, FANCD2, KLHL4, DDB2, NOL12, HES1, TRAPPC8, UBR1, TTC21B, E2F1, SMG6, SUN2,
PLCD1, PSMC4, SNORD25, SH3GLB2, CREG2, SNAP23, UQCRBP1, SLC38A3, CEP57, DNAJB5, NARF, GABBR2, POU2F3, PRMT6, RAB2B, ZSCAN20, HEATR5B, SSTR2, PITPNM1, DEAF1, VMA21, SLC50A1, ST6GALNAC4, PYGL, SH3GL3,
ACADSB, SNORD26, ODF2, ECE1, DMPK, FLJ44511, SRP72, GGCT, MIR4742, CNGA2, PLK3, PHF5A, TMEM95, KLHL40, TMEM183A, INAFM1, SEMA5A, SNORA68, KLHDC3, HM13, DUS4L, SNORA7B, BNIP1, GFI1, CSTB,
FLJ45079, MAP3K8, DCAF1, MIR3170, SNORD116-24, ANKRD33B, ZNF433, MIR658, QPCTL, BTD, WBP2, SLC35F5, C1orf174, UBLCP1, RNF113A, GCDH, LOC653160, RALGAPA1, SRM, BSN, H1-0, NCBP3, IDI1, LTO1, RABAC1,
TAF1C, WDR11, FBXO45, EFL1, ZNF581, BCL7B, STX4, DPM3, HDHD5-AS1, MIR3120, FKBP3, SNORD18B, NDUFS4, PSMD9, ROBO3, PLCE1, SCARB1, NKAIN3, TMEM44, PNKP, ID2, MIR1256, TMEM237, SNORA8, KCNH6,
HMGB1, MEA1, TLX3, LINC00685, B4GALT7, NDUFAF8, MIR4292, VPS11, DENND10P1, TUBB2A, RPL8, KCNJ14, TUBD1, ZNF511, CHMP2A, BAG1, ZNF260, LACTB, SUMO2, PRMT1, SVBP, RAD51AP1, HOXA6, NUDT14, LOXL4,
VPS72, MTRES1, CFL1P1, PRUNE2, BLTP2, NEURL4, DNAJA1, SNORD116-3, BLOC1S4, MIR10B, SNRPD2, ATP5MGL, EMC2, ZIC2, BCL9L, MIR3936, DRG1, KLC4, PRPF18, SNRNP27, RPS3A, MIR764, MIR3202-2, ARMCX6, ZC3H10,
MIR3656, DPP9, CNNM2, TMA16, LOC100133286, SF3B6, CHERP, MCMBP, LURAP1, FRAT2, CFAP298, SUDS3, SIK1, DDX23, TMC4, LOC100128573, SLC52A2, ABCC4, SNORD52, RPL7, LMNTD2, SNORA17B, SEPHS2, COA3, TOPORS,
ZFYVE1, RNPEP, MPV17L2, RPL22, SCARNA11, MIR181B1, NEUROG2, LSG1, MIR181A2, CHST12, COPRS, LOC338963, AIRIM, RABEP2, R3HDM4, MIR181A1, PHF6, REEP4, ZNF544, MCEE, KNOP1, HSPE1-MOB4, CEP76, SAT1, TIMM44,
CLMN, H3C4, LONP1, TFCP2, KCNK4, WNT10A, SPNS2, CASKIN1, GJD3, TLX1, TIMM22, CACNB4, MIR4531, METTL25, MIR9-2, GOLGA2, RNF216P1, C1RL, S1PR2, CAV2, GPR146, PODXL, PDPK1, USF1, NIT1,
HBQ1, RANBP2, IGSF8, LINC02716, ADRB3, DFFB, CFAP410, UBE2M, NME1, MIR7-3HG, NEDD4, FBXL19, NECAP1, SNORA77, C19orf48P, LINC00596, FLT1, PRKDC, ADPGK, RAB11A, GPR20, KANK2, CDK19, RTL8A, RPS6KB1,
NCMAP, RUFY2, AHI1-DT, SERPINA7, EVL, USO1, TCFL5, MIR1227, EDF1, ESRRA, MIR4458, FCRLA, IFI30, SSB, SNORD114-1, MREG, CDKL5, GTPBP4, ATP5MK, CRIPAK, CDC25B, PPM1G, MIR33A, CD24, SLC27A4,
POLR2I, CALCA, PPP1R3C, RIF1, EVC, DNAAF1, PDCL, PIK3R2, NKX2-3, CDRT4, BCL2L12, SAE1, GDF1, TOR1AIP1, ZNF491, SLF2, LIN37, TTLL12, BCS1L, ZNF622, BARHL2, TESK1, STAT2, TUBA1A, UCN,
CLUHP3, ZNF687, ANKRA2, CCDC138, NARS1, MTF2, UBR7, GCLC, NUP153, GRIPAP1, RIOK2, TALDO1, MFSD8, RGS2, NDUFB4, PIGY, JPT2, ARMC10, SLC25A5, MROH8, CPAP, BIVM, TRIM65, KCTD12, TMEM115,
ZNF251, ATP6V1A, MED19, LTF, MIR635, GDAP2, SDC4, CIMIP2C, SYNGR2, RPL4, POLH, CCDC86, TNFRSF11A, MRPS17, MIR940, SPATA6L, DCAF10, VPS16, HSD17B1, TBC1D13, PHB2, MPHOSPH8, CAMKV, EFTUD2, SEMA6C,
CATSPERQ, SNORD58B, OR56B1, SMPD2, TRIM36, KAT6B, OGFOD2, GYS1, CHD1, USP1, GSR, ZMYM5, CDC37, TMEM14A, SLIRP, ZNF670, JADE3, MIR4253, FAM78A, ATP6AP1, MERTK, SDHD, LMO4, CFAP58, MICALL1,
RPL27, KRTCAP3, TERF1, SUGP2, LSM12, ZNF773, LINGO3, NGF, MAGOH, PRDX1, MIR3151, PSME2, ECHS1, PRR20C, CCDC82, ARL2BP, ZNF709, NCAPG, TMEM205, TRIM3, SNORA81, ARHGAP28, PRDM6, HILPDA, ORC5,
WDR90, RSPH6A, GIT1, MED15, CHCHD2, DDX1, OGFOD3, BMF, CUX2, DDHD2, HPD, LRP2BP, CASTOR3P, IDUA, APOM, TTF1, SAXO2, SDHAF2, GRPEL2, INPP5J, TUBGCP2, SLC25A5-AS1, MLLT10P1, IRX2, EDRF1,
ARAF, ZNF17, HDHD5, ARGFXP2, MRTO4, MON1B, TBCK, DCAF11, FILIP1L, ZNF174, SNORA23, NOLC1, ZNF350, DENND5A, BTF3L4, LOC100131691, SELENOS, VPS13D, IRF9, TTC39B, EFS, MIR4646, DCXR, ISY1, ZBTB48,
SNORA6, LOC729506, SELENOF, HSPB1, PASK, KSR1, ITGAE, PLPBP, HDHD3, RIBC1, MIR3064, MIR4322, SERTAD3, ZNF586, TRIM46, PLEKHO1, CA5B, MIR3130-2, SAP30, MIR4755, ZBTB11, MBD3, ZNF347, ZNF160, ZBTB18,
ATRN, ZNF417, DAB2IP, TMEM268, SLC26A4, USF2, CABIN1, SERINC5, SNORD100, ZFAND1, TMUB2, ZSCAN32, CRBN, DRD4, TMA7, LYPLA1, NDUFS1, PRKCSH, LRP10, EME2, ZNF584, C18orf63, CCL2, H4C12, MIR4530,
PMM1, NDUFS5, CYP2U1, ING3, NPHP3-ACAD11, RAB30, CEP112, KCNK12, ARHGEF16, SNORD42A, SIM1, ZNF213, GJC2, WDR3, MIR30C2, SIRT6, ERMP1, ALDH3A2, FSAF1, RPS6KA1, ADGRE5, IDH3A, LOC729609, NKX3-1, RAB40B,
UQCRC1, METRN, CHMP6, NMT2, HTR5A, MIR449C, ALG12, ETHE1, DROSHA, EIF3G, SNORD4B, COPS3, POP7, DHX30, TRIB3, VGLL3, NDUFC2, MIR4642, TSPAN13, GUSB, SNORA5B, ATR, CD320, RNF25, SCARNA4,
WAPL, BSDC1, PTGES2, LOC100289230, GORAB, MIR1276, AKAP8L, POC1B, METTL17, PSTPIP2, NOL8, DHX37, FERRY3, HECW1, PRDM10, MPHOSPH10, KLHL11, TIMM8A, MPHOSPH6, DDIT4, ATF1, RPL29, SPATA2L, ZNF180, TMEM87B,
SWI5, PINK1, CDX4, SSTR3, FBXL2, SNORD126, PCED1A, COPE, HECTD2, ZFYVE27, MSH3, POLDIP3, SNORD38A, TSACC, MIR585, DIMT1, MIR3202-1, MRPL51, LINC03042, FBXO44, MARK3, ATP6V1B1, STOM, MMP11, EFNA2,
CATSPERD, ETFRF1, PIGU, VEGFA, GPR135, SCP2, GSN, ABCC10, H2AC7, MIR4746, DST, EEF1E1, C2CD4D, MIR3918, LIMA1, SIRT7, SLC27A5, PUS1, CCDC69, CCL19, USP39, RBMXL3, GPX1, MIR301A, CNGA3,
ADORA2A, FANCM, MVD, WRAP53, VPS9D1, CCDC85B, SNORD73A, DSE, MRPL2, MIR589, SNORD31, H2AC6, SSH1, ALYREF, AP1S3, CEACAM5, MBD6, NEUROD1, SSNA1, DDX28, KCTD2, CCDC61, LINC00114, GLIS2, TAF13,
CNN2, MAP7D3, RAB18, MTCL2, MAN1C1, ASB16-AS1, GFER, AMN, SYNE3, FLJ37035, PCDH9, TMTC4, TCEAL4, SLC10A7, CRAMP1, ZKSCAN1, RAB3A, AVL9, TMEM216, P2RY11, XRN2, SNORD21, PROSER1, NTAN1, PLAGL2,
POLR3H, SNRNP200, PRRG2, ZNF718, CHEK2, CBFA2T2, BBS7, WFDC1, MAB21L1, NIPSNAP1, RPL23A, HLTF, ZW10, WARS1, SMARCD2, PHB1, CDC27, ARHGAP18, GET3, FADS2, TEN1, DAGLB, GSK3A, SNORA11, OTP,
MIR4769, DNAJA2, DDX5, PIM3, BACE1, SNORD29, YTHDC2, H2BW1, SPOP, SNORD28, TTC13, CCDC134, GALNT11, DCAKD, RASA3, ABCG1, TCEAL1, MIR3606, LRRTM2, MIR4657, PLPPR2, NPAS4, MRPS31, FAM76B, C22orf23,
ARHGAP35, MRPL10, DUSP14, PLEKHA4, PFDN2, ZNF48, CASP2, PET117, LOC100128398, C21orf91, HHEX, SCD, FZD5, ZNF441, COPZ2, LEO1, M6PR, CCR5, TRPM4, SLC26A10P, SNORD47, MIR124-3, MED4, MTFR1L, TSNARE1,
ANKRD39, KHDC4, TSC2, SNAPC5, HNRNPUL2, MINDY1, RPSA, TAF8, ATP6V1E1, CLIP1, PDE4A, ENSA, ELF3, EPHB3, JMJD6, VPS26A, TCEAL3, SNRPB2, CNPY4, LYSET, DUOXA2, FOXA3, VPS4B, KRT8, SF3B5,
DCPH1, GPI, SEC11C, MIR4482, SRXN1, GAPVD1, NF1, GMPPB, COA8, SARS2, TAF1B, XKR8, NRL, ERC1, FEZ1, LINC01011, NOL11, VWCE, MIRLET7C, MAGT1, CDK10, ALKBH6, GHRLOS, SNX22, TMEM177,
TMEM88, SRRM1, CUL2, PPP1R7, ZNF674, MIR4754, VDAC2, ZNF574, AGAP11, DNPEP, GRSF1, LY6E-DT, SNORD79, DOP1B, BAALC-AS2, LITAF, ACO2, MIR212, DHPS, TSFM, UEVLD, NHSL3, CCNB1IP1, RPL14, SYNGR1,
STK36, C3orf38, FGFR1OP2, PLEKHO2, AHCYL2, KLHL25, EEPD1, ZNF408, MIR1469, ADAMTS8, ACAD11, MMP24, UBAP1L, SYNE2, CENPV, FAM168B, MIR9-2HG, MIR26B, CARM1, LAMA5, EEF1E1-BLOC1S5, MIR152, FNBP4, CNTNAP1, AHSA1,
TAOK2, SNORD34, SNORA57, DIPK2B, PATZ1, PSMA3, RAVER1, KCNC1, ZNF354B, NEU1, MRPL50, TUBG1, FBXL18, MTG1, AHNAK2, PRRT4, FBXO46, CPD, ORMDL1, INTS8, CYCSP52, MATN1, TMEM37, TSSK3, C4orf33,
H2AX, ZNF550, ZNF669, TIMM8B, ARRDC2, TUSC2, RNFT1, GALNT12, FITM2, LSM5, SLC25A46, MOB3C, CERCAM, PLIN2, C17orf58, SNORA3B, CRISPLD2, MARS2, EIF4A3, MCOLN1, MIR1288, NOTCH2NLA, SNORA44, PYGO2, ALKBH4,
BAX, DNAJC16, TAS1R1, MIR92B, ZBTB26, GCAT, LINC00852, MIDN, RRP7A, ZNF141, AGBL2, SNORD35A, CCT6A3P, SNORA67, POLR2J4, AARS1, DTYMK, PWWP2B, TIMM13, TOGARAM1, MIR4721, WDPCP, SLC25A39, PAXBP1-AS1, CPT1B,
ACY1, PRDX5, RNF31, NUBP2, HSPA13, GATC, COA4, SNHG32, TOE1, DND1, PHACTR2, BORCS8, IRF3, TBC1D8, VAMP4, MIR186, UBXN1, INSR, MIR611, HMGCL, EFR3B, MIR324, SLC17A9, RNPS1, ZNF664,
DDX6, EMC1, LINC00324, FXYD5, DNAJB2, ATP2A1, C1QTNF4, KLHL28, TMEM35B, KREMEN1, SRR, ZNF776, NFE2, CHRD, ACD, MPP1, GNG10, MIR137, TOMM40L, POLD4, PALM2AKAP2, HS2ST1, SNORA33, ETFDH, TIMCC,
CASP8AP2, GEMIN7, NIM1K, VTA1, HDAC10, KLRD1, GPATCH11, PER1, PRDM12, ANGEL2, RSPRY1, LOC440700, S100A6, PCYOX1, USP8, HMGN4, SELENOW, CCDC142, PRP4K, SNORD8, RPS26, SCO2, TULP4, CNTN2, UTP6,
LINGO4, PDHA1, MED12, PTOV1, RNF168, CIC, UQCC3, HACE1, ADPRS, SLC38A7, TRIP6, GADD45B, CDCA8, SPIDR, TP53, PVALB, SYNC, EME1, PPP1R13L, EMG1, HSCB, MIR3189, TRAPPC5, DDX47, SLC41A2,
SPR, PPA1, GUCY1B2, IFT54, SNORA70E, VIPAS39, MIR21, FAS-AS1, SETD6, TBC1D2, NSMCE4A, PTPRH, PSMC5, ACBD4, DNAJB4, CNPY3, PLEKHD1, ZNF252P-AS1, AIP, H2BC20P, ZNF20, PLK5, ZNF280C, PGD, ASL,
INKA1, TMEM80, PARVG, CSRP3, UPK3A, ETV3, FHL3, MIR553, SEC14L5, BCLAF3, BMPR1A, TMEM151B, GDF15, MIR3187, PPP1R14B, LINC00312, FTL, MRPS26, ETFA, HSBP1, MIR942, NAF1, RAB4B, PHF7, MIR570,
NDUFA6, KCNJ4, ZNF343, AP5Z1, NKX2-6, ARHGEF3, RPS5, TTC14, EMILIN2, MIR937, GDF10, ZNF770, CBR3, NFKBIB, SNORD138, CORO1B, ATAD3B, MIR4638, ZNF70, ADI1, ZDHHC13, OGDH, CLSTN3, SNORD105B, LOC100294362,
KLHDC10, ZCCHC3, MORC3, RRP12, ZNF205, TRIM68, USP26, DHX32, SCNM1, NCBP2, HSDL1, TCP11L2, RNF103-CHMP3, CYCS, MIEN1, GLCE, HIF1AN, MIB2, LOC100128531, CERS1, MIR4479, TBCB, RPS6KB2, PSENEN, AK1,
PRKACA, ANKRD16, MRI1, MIR4305, BUD23, MIF4GD, CCDC66, UBA1, WTIP, AHRR, MIR3130-1, RSPH9, CA12, HEXIM2, ZNF792, SNORA63, PIGC, KAT7, SBDSP1, RPS25, NHERF2, LETMD1, BRS3, PLCL1, PABIR2,
CSPG5, BRAT1, TRAPPC4, NOC4L, MIR1307, FBXO22-AS1, LYSMD1, CLDN3, SCARNA9L, MLPH, SNORD88B, FUT2, NEDD4L, H2AC11, MIR424, MOSPD3, TMSB10, AFG2A, FAM234A, HAUS2, NHLRC2, VPS29, NDUFAB1, SMIM14, ZNF771,
NUDT15, ANGPTL4, TOR2A, ERCC1, PLA2G3, TIGD3, HNRNPU, TRAPPC6B, SUSD1, PCSK7, ABCB9, NPDC1, SLBP, SNORD42B, METTL2B, SENP3, RBM48, WIZ, NKD2, LIMK1, BCKDHB, LRRC70, MIR449B, VPS37D, LAPTM4B,
MROH6, ENTREP1, POLB, TMEM258, PM20D2, NIFK, ADAMTS13, MIR7-3, ASB13, GGT7, FBH1, PDCD7, RC3H2, NR1D1, LLGL1, KIF22, DUSP3, POLR1G, MIR2682, SCARNA12, TBK1, SNORA13, STPG4, STMN3, NDUFB8,
HPS1, CHML, MIR4658, KANSL2, PACS2, FXYD6-FXYD2, CLCN2, MFN1, NAE1, FGF17, C8orf33, LOC284023, COXFA4, KLF10, IDH3B, RPP30, ARL4D, GSX1, NRAD1, COLQ, BTBD6, FBXL12, SNORD18A, LCA5L, JTB,
EP400, HR, TRMT61B, ZNF555, RIN1, RAB5C, HLA-L, FOSB, RBL2, FST, RAP1GDS1, SNX14, FOXC1, H1-2, CHPT1, STRA13, HECTD4, SLC25A33, MIR643, RESP18, LOC100652768, TOMM40, CEACAM1, GRIN1, FIS1,
ESYT2, TBC1D3F, SOWAHC, LRRN3, NUP50, OSTM1, ATAD1, DDX46, PTPRN, MIR769, UBE2V1, LTBR, LOC653513, OLIG1, ANXA7, NPHP3-AS1, DEDD2, AXL, SNORA24, CDHR5, CHKA, KRTCAP2, CLPTM1L, NBPF15, SNORA26,
NUCB2, TAF7, SNORD121B, IDH2, MIR1237, UCP1, KCNK6, PCBP1, SEC14L2, PIGS, ZNF593, PKIA, ZNF668, KNSTRN, SH2D7, SMIM7, NME3, COX7C, BDP1, PPM1L, YPEL3, ALDH2, POU3F2, GABPB1, GET1,
LAYN, TOMM6, ECSIT, TMEM163, RPS13, YEATS4, TIMM29, TOR1A, ING5, PTGER4, WDR83, HOTAIRM1, ABCA15P, EMD, DMAC2L, CFLAR-AS1, FARSA, LPCAT4, SLC1A1, CALB2, PTPN9, ECI1, FBRS, FLYWCH1, SVIL,
MIR200C, LBX1, REP15, SNORD50B, ZNF682, TMEM147, C11orf68, H1-4, UBE2QL1, FBXO2, CYP27B1, PLXNC1, ZNRF3, IGSF6, COPS7B, KBTBD4, SUMF2, GSTK1, ID4, NDUFA1, SCARNA20, GATAD1, MRPL20, ZNF354C, LOC100507373,
MITF, PNRC2, PDP2, IGFBP5, FOXM1, LMTK2, GPN2, AGGF1, TOMM22, MXRA7, ZFP64, LUC7L, NSMCE3, LHX5, NFATC2, NUP188, PFKM, SNORD82, MCRIP2, SNHG7, TNKS2, NGRN, PSMA5, NUP155, ZNF768

Gene list: H4K20me1_osteoblast_hg19_1
